microRNA: rco-miR390b
Species: Mus musculus
Database: DIANA-TarBase v9

Targets supported by HITS-CLIP (1):
Hnrnpa0
